GO term: tyrosine-tRNA ligase activity
Species: Xenopus laevis
Database: Gene Ontology annotations
Description: Catalysis of the reaction: L-tyrosine + ATP + tRNA(Tyr) = L-tyrosyl-tRNA(Tyr) + AMP + diphosphate + 2 H+.
Identifier: GO:0004831
Synonyms: tyrosyl-tRNA synthetase activity
Parent terms: is a aminoacyl-tRNA ligase activity
Aspect: molecular function
Evidence codes: IEA electronic annotation

Genes annotated directly (2):
- yars1.S (tyrosyl-tRNA synthetase 1 S homeolog): enables, IEA
- yars1.L (tyrosyl-tRNA synthetase 1 L homeolog): enables, IEA
